microtubule nucleation
Mus musculus, Gene Ontology annotations

The process in which tubulin alpha-beta heterodimers begin aggregation to form an oligomeric tubulin structure (a microtubule seed). Microtubule nucleation is the initiating step in the formation of a microtubule in the absence of any existing microtubules ('de novo' microtubule formation).

Identifier: GO:0007020
Parent terms: is a microtubule cytoskeleton organization; part of microtubule polymerization
Child terms with annotated genes: microtubule nucleation by microtubule organizing center (5)
Aspect: biological process
Evidence codes: IBA biological aspect of ancestor; IDA direct assay; IEA electronic annotation; ISO sequence orthology; ISS sequence or structural similarity; TAS traceable author statement

Genes annotated directly (15):
- Clasp2 (CLIP associating protein 2): involved in, ISS; ISO
- Golga2 (golgin A2): involved in, ISS; ISO
- Tpx2 (TPX2, microtubule-associated): involved in, IEA; ISO
- Clasp1 (CLIP associating protein 1): involved in, ISS; ISO
- Ccdc57 (coiled-coil domain containing 57): involved in, ISS; IBA; ISO
- Cep192 (centrosomal protein 192): acts upstream of or within, ISO PMID:18207742
- Tubgcp6 (tubulin, gamma complex component 6): involved in, IEA; IBA; ISO
- Ssna1 (SS nuclear autoantigen 1): involved in, IEA; ISO
- Akap9 (A kinase anchor protein 9): involved in, ISS; IBA; ISO
- Ccdc66 (coiled-coil domain containing 66): involved in, ISS; IEA; ISO
- Tubg1 (tubulin, gamma 1): involved in, TAS PMID:15007207; IEA; IBA
- Slain2 (SLAIN motif family, member 2): involved in, ISS; IBA; IEA; ISO
- Tubgcp5 (tubulin, gamma complex component 5): involved in, IEA; IBA; ISO
- Nde1 (nudE neurodevelopment protein 1): acts upstream of or within, IDA PMID:11163258 | involved in, IBA
- Csnk1d (casein kinase 1, delta): acts upstream of or within, ISO

Genes annotated directly: involved in, IBA (5):
- Pcnt (pericentrin (kendrin))
- Haus2 (HAUS augmin-like complex, subunit 2)
- Slain1 (SLAIN motif family, member 1)
- Nedd1 (neural precursor cell expressed, developmentally down-regulated gene 1)
- Ndel1 (nudE neurodevelopment protein 1 like 1)

Genes annotated directly: involved in, IEA; IBA (4):
- Tubgcp3 (tubulin, gamma complex component 3)
- Tubgcp4 (tubulin, gamma complex component 4)
- Tubg2 (tubulin, gamma 2)
- Tubgcp2 (tubulin, gamma complex component 2)

Further genes annotated to more specific terms (4):
Cpap Mzt1 Nin Tppp
